# GLIS2 (GLIS family zinc finger 2)

Organism: Homo sapiens
Source: ChEA3 tissue library, other lower GI
Content: genes co-expressed with the factor in samples of this tissue

Co-expressed genes (300):
GLI2, ZYX, SELENON, MYADM, PIP5K1C, BCL9L, EHD2, CLIP3, SSC5D, NFIX, CTIF, MRGPRF, ARHGAP23, TEAD3, AEBP1, CD99L2, MYL9, MRC2, GPSM1, HSPB6, RUSC2, GPC1, ADGRA2, NCOR2, VASN,
CAVIN1, EPB41L1, MTSS2, SLC16A2, MXRA8, CLIP2, PXDN, CDC42EP1, MMP2, BGN, DLGAP4, MFAP4, SCARF2, CRTC3, PLXNA1, FSCN1, DBN1, MEGF8, MEF2D, LTBP3, EFEMP2, LARP6, PLPPR2, ZCCHC24, ADAMTS7,
SKI, FBXL7, CBX6, SLC1A5, PDGFRB, WIZ, HCFC1, MEIS3, COL6A1, TP53I11, GNA12, MARVELD1, ZBTB4, TIMP2, AGPAT1, SETD1B, PIK3R2, FBLN5, COL5A1, TGFB1, BAG3, LZTS2, PRR12, SDC3, FKBP10,
ACTN1, ANGPTL2, LOXL2, SERPINH1, ZMIZ1, PDLIM7, ABL1, CIC, ZFAND3, ZNF469, SLC12A4, PACS1, CACNA1H, SH3PXD2A, DCHS1, TCF7L1, IQSEC1, DENND2B, BMERB1, LRP1, NDST1, MAP1A, CIZ1, RASA3, SLC9A1,
PPP1R18, DAGLA, GRINA, PRELP, BCORL1, SHISA5, COLGALT1, TTYH3, PLBD2, NLGN2, STXBP1, UBAP2L, CD276, SLC22A17, BMP1, AXL, MLLT1, ABHD4, NAB2, UBE2I, MMP14, ULK1, C1orf198, MRAS, FADS2,
HTRA1, ILK, THBS2, EHD3, DKK3, EMILIN1, AFAP1, COL6A2, CRTAP, AHDC1, GLI3, SZRD1, COL1A1, RPTOR, CACNG7, RAI1, EVI5L, MARCHF4, FAM131B, CBS, ASIC1, REEP2, SLC6A9, TFE3, CYB5R3,
GRIN2D, RBPMS, FAM43A, P3H3, HLX, TM9SF4, RCN3, ARHGEF40, PBXIP1, ATN1, DUSP7, BACE1, SRF, PCOLCE, TCAF1P1, CD248, LMOD1, KANK2, GPR153, WWC3, MAP7D1, ARHGEF2, SMTN, NECTIN2, RAB11FIP5,
SLC39A13, FILIP1L, GIPC3, KLHL38, TRAM2, SALL2, IGFBP4, ADAMTS2, ITGB5, TPP1, LOXL1, ARHGEF17, RASD2, CUX1, SNPH, FADS1, SH3PXD2B, RIN3, RIPOR1, HIC1, DPY19L2P5, VAT1L, TWIST2, CDC42EP3, ZNRF2P1,
DAG1, GDF1, KCNMA1, LLGL1, HS3ST3A1, TEX261, RAB7A, ADGRB2, PLAT, UBE2R2, PRRC2A, CACNA1C, UBE2V1, CITED2, MXRA7, ECE1, MEIS3P2, NID2, OLFML2A, SLC41A1, EFS, NTF4, TGFBI, SV2A, KIRREL1,
AARS1, EPHB4, ZNF362, MAP4, CDH13, SCARA3, HTR1B, KIF3C, FHL2, ADAM19, RAVER1, BDKRB2, LAMP1, CALD1, TNS1, ADORA1, ULBP2, PLD3, RP11-730A19.9, TCF3, DVL3, NPTXR, MECP2, NXN, TPM2,
TGFB3, DIP2C, FGFR1, GPR176, VCL, MRTFA, LYNX1, GALNT2, DVL2, BRSK1, LRP3, CAND2, ACTBL2, SCD, TSPAN9, NCS1, SPON2, CLPTM1, SETD1A, VAX2, SAMD14, CYP2F2P, TRIM8, POM121C, FAM131C,
PCGF2, BMP4, DEXI, BIN1, MICAL2, LIMS2, JDP2, GARS1, ZNF618, SCRN1, ARSI, ZNF777, FHL3, FAIM2, PEAR1, ZDHHC8, SHANK1, KHSRP, FKBP9, MICALL1, TSC22D4, CGB7, NAV1, THRA, PLPPR3
